Disease: polydactyly, postaxial, type A1
Species: Homo sapiens
Database: GenCC gene-disease validity submissions
Identifier: MONDO:0008266

Genes (1):
- GLI3 (GLI family zinc finger 3): strong (autosomal dominant, Labcorp Genetics (formerly Invitae)) PMID:10441570 PMID:18000979; strong (autosomal dominant, PanelApp Australia) PMID:18000979 PMID:24736735
